Organism: Mus musculus
Source: Mouse Genome Informatics, Mammalian Phenotype annotations of single-gene genotypes

Genes whose perturbation gives this phenotype (6):
- Cnot3 (CCR4-NOT transcription complex, subunit 3): Cnot3<em1(IMPC)Rbrc>/Cnot3<+>
- Cyp17a1 (cytochrome P450, family 17, subfamily a, polypeptide 1): Cyp17a1<tm1b(EUCOMM)Wtsi>/Cyp17a1<tm1b(EUCOMM)Wtsi>
- Dact1 (dishevelled-binding antagonist of beta-catenin 1): Dact1<tm1.1Bnrc>/Dact1<tm1.1Bnrc> PMID:19701191; Dact1<tm1Yegc>/Dact1<tm1Yegc> PMID:20145239
- Dh (dominant hemimelia): Dh/Dh PMID:14444358
- Shh (sonic hedgehog signaling molecule): Shh<Dsh>/Shh<Dsh> PMID:8270769
- Wnt5a (WNT family member 5A): Wnt5a<tm1Amc>/Wnt5a<tm1Amc> PMID:10021340

Phenotype: absent external male genitalia
absence of the external masculine genital organs, including the penis and scrotum
Identifier: MP:0009204
Synonyms: absent external male genitals; absent external male organa genitalia; absent external masculine genital organs; absent organa genitalia masculina externa
Parent terms: is a abnormal external male genitalia morphology
